Gene list: Enterovirus D NTPase 2C
Species: Homo sapiens
Database: Enrichr library Virus-Host PPI P-HIPSTer 2020
Set type: human proteins that interact, or are predicted to interact, with a virus or viral protein
Resource: http://phipster.org/

Genes (23):
- GRB2 (growth factor receptor bound protein 2)
- YWHAZ (tyrosine 3-monooxygenase/tryptophan 5-monooxygenase activation protein zeta)
- SFN (stratifin)
- ATM (ATM serine/threonine kinase)
- UBC (ubiquitin C)
- UBD (ubiquitin like modifier D)
- YWHAQ (tyrosine 3-monooxygenase/tryptophan 5-monooxygenase activation protein theta)
- VCP (valosin containing protein)
- TK1 (thymidine kinase 1)
- SRC (SRC proto-oncogene, non-receptor tyrosine kinase)
- STAT1 (signal transducer and activator of transcription 1)
- YWHAG (tyrosine 3-monooxygenase/tryptophan 5-monooxygenase activation protein gamma)
- TERF1 (telomeric repeat binding factor 1)
- YWHAH (tyrosine 3-monooxygenase/tryptophan 5-monooxygenase activation protein eta)
- TAP2 (transporter 2, ATP binding cassette subfamily B member)
- PSMC4 (proteasome 26S subunit, ATPase 4)
- BRCA1 (BRCA1 DNA repair associated)
- FN1 (fibronectin 1)
- ELAVL1 (ELAV like RNA binding protein 1)
- RAD23B (RAD23 nucleotide excision repair protein B)
- YWHAB (tyrosine 3-monooxygenase/tryptophan 5-monooxygenase activation protein beta)
- YWHAE (tyrosine 3-monooxygenase/tryptophan 5-monooxygenase activation protein epsilon)
- TERF2 (telomeric repeat binding factor 2)
